# OBSCN human kinase ARCHS4 coexpression

Organism: Homo sapiens
Source: Enrichr library ARCHS4 Kinases Coexp
Set type: genes whose expression correlates most with the named gene across public RNA-seq samples
Resource: http://amp.pharm.mssm.edu/archs4

Genes (299):
PACSIN3, DMPK, MAP4, UCP3, PFKFB1, ACTN2, GAMT, ASB2, DUSP29, MB, SH3BGR, AK1, FBP2, ASB15, ZYG11B, TMEM52, CACNG6, TNNC2, ASB10, PPDPFL, CKMT2, FABP3, ASB14, APOBEC2, COX6A2,
WI2-1896O14.1, CLCN1, HSPB7, EHBP1L1, NIPSNAP2, MYH7, SGCG, KLHL31, CACNA2D1, PDLIM3, TRIM54, KIF1C, MYOT, MYO18A, PPP1R27, SMOC2, MAPK12, STBD1, C10orf71, MLIP, SYNPO, PFKM, SMYD1, FEM1A, PYGM,
MACROD1, MYL2, MAMSTR, MYF6, CMYA5, JPH2, CLIC5, ACTA1, CH17-472G23.4, OGDH, IDI2, AC013461.1, CAP2, ALPK3, TNNT3, FXYD1, UBR3, MYLK2, LRRC30, NFE2L1, SYNM, CSRP3, KLHL41, TMEM38A, CAV3,
ADSS1, FSD2, CTNNA3, PGAM2, NEXN, PTP4A3, NDUFS1, PPARGC1A, FITM1, PKIA, PRKCQ, SGCD, BIN1, YIPF7, COQ8A, RPL3L, NOS1, FBXO40, MYO18B, LRRC2, CYB5R1, ASB12, KLHL38, ART3, CALML6,
NPY6RP, KBTBD13, USP13, LBX1, ATP2A2, NNT, PRSS42P, ZNF106, RORC, ART1, MYBPC2, ABRA, MFN2, TMOD4, ASB5, HSPB6, TXLNB, CACNB1, DDIT4L, BTBD1, KLHL40, ANK1, SYPL2, S100A1, LRRC20,
KCNJ12, JPH1, PROB1, SPTB, CPT1B, NEB, SGCA, FHIP1A, LRRC14B, TNNT1, TRDN, RP11-451G4.2, DHRS7C, MYOM3, CAPN3, KIF13A, TCAP, TACC2, AMPD1, ATP2A1, MYOM1, DUSP13B, KCNS3, CFL2, FHL1,
SMTNL1, PPP1R3C, PERM1, ABLIM2, TNNI2, MYLK4, MUSTN1, RTN2, FBXO32, KCNJ11, LRRC39, PLPP7, MYPN, SLC25A12, SCN4A, LDHD, CHRNA10, MYH2, DYRK1B, STAC3, SHISA4, XPO4, FNDC5, ADPRHL1, EEF1A2,
MAST2, CASQ1, PADI2, POPDC3, SORBS1, PPP1R3B, SLC25A4, FILIP1, TRIM7, UNC45B, YBX3, SMPX, RHOBTB1, HHATL, IP6K3, SMCO1, RNF123, GPD1L, AGBL1, PPP1R3A, SNTA1, PHKA1, ESRRA, SYNPO2L, SPEG,
SLC20A2, LMCD1, CKM, PLN, NMRK2, DCAF6, LDB3, F8, VGLL2, ACO2, TNNI1, PGM1, CACNG1, MYOZ2, DMD, MYH7B, PEBP4, PPP2R3B, TTN, DNASE1L1, KLHL30, HSPB8, MYADML2, HRC, SRPK3,
FYCO1, MYH1, PLCD4, AGL, CAND2, PDE4DIP, SLN, MYL11, CACNA1S, LMOD2, COX7A1, SRL, MSS51, DUSP26, HJV, THBS4, RPL7P3, STYXL2, FILIP1L, TRIM63, CLTCL1, XIRP1, PRKAA2, ATP1B4, XIRP2,
PHKG1, RRAD, PPP1R1A, SCN1B, ANKRD2, ANKRD23, MYOZ3, ACTN3, TCEA3, ENO3, SMTNL2, MYOZ1, PRKAG3, CASTOR2, CASQ2, MYL3, PRKG1, TPM2, ASB11, FLNC, OPTN, POPDC2, SVIL, GYS1, SAMD4A,
NT5C1A, DVL1, AC096949.1, RBM24, KBTBD12, MYBPC1, HSPB2-C11orf52, PDLIM5, ZBTB47, PCNT, MYOM2, RP11-766F14.2, NRAP, SYNPO2, KLHL34, TNNC1, DES, TBX15, CORO6, FHL3, ACHE, CA3, SEMA6C, MYL1
